# brainstem (part 5 of 5)

Organism: Mus musculus
Source: Alliance of Genome Resources curated wild-type expression
Aspect: anatomical structure

Genes expressed here, continued:
- Ppp1r1b (protein phosphatase 1, regulatory inhibitor subunit 1B): (TS28, RNA in situ) PMID:16602821
- Cops7b: (TS28, RNA in situ) PMID:16602821
- Kcnc3: (TS28, RT-PCR) PMID:21912965
- Pigh: (TS28, knock-in reporter) PMID:24194600
- Slc35d1: (TS28, knock-in reporter) PMID:24194600
- Cdh12: (TS28, western) PMID:9122206; (TS27, western) PMID:9122206
- Igfbp3: (TS28, knock-in reporter) PMID:24194600
- Gmppa: (TS28, RNA in situ) PMID:16602821
- Gap43: (TS27, immunohistochemistry) PMID:11756507; (TS26, immunohistochemistry) PMID:10657302
- Atr: (TS28, RNA in situ) PMID:16602821; (TS28, knock-in reporter) PMID:24194600
- Ptprg: (TS28, RNA in situ) PMID:16602821
- Csnk1d: (TS28, RNA in situ) PMID:16602821
- Guca1a: (TS28, RNA in situ) PMID:16602821
- Pclo: (TS28, RNA in situ) PMID:16602821
- Grin1 (glutamate receptor, ionotropic, NMDA1 (zeta 1)): (TS23, RT-PCR) PMID:22565825; (TS28, RNA in situ) PMID:16602821; 2 more
- Chl1: (TS28, RNA in situ) PMID:16602821
- Tprn: (TS28, knock-in reporter) PMID:24194600
- Slc1a1: (TS28, knock-in reporter) PMID:24194600; (TS28, RNA in situ) PMID:16602821
- Rps6ka3: (TS28, RNA in situ) PMID:16602821
- Yod1: (TS28, knock-in reporter) PMID:24194600
- Foxred2 (FAD-dependent oxidoreductase domain containing 2): (TS28, knock-in reporter) PMID:24194600
- Mpp2: (TS28, knock-in reporter) PMID:24194600
- Grm4: (TS28, RNA in situ) PMID:16602821
- Bicdl1: (TS28, knock-in reporter) PMID:24194600
- Pts: (TS28, RNA in situ) PMID:16602821; (TS28, knock-in reporter) PMID:24194600
- Habp4: (TS28, RNA in situ) PMID:16602821
- Anapc13: (TS28, knock-in reporter) PMID:24194600
- Dmbx1: (TS28, RNA in situ) PMID:16602821
- Entpd4: (TS28, RNA in situ) PMID:16602821
- Pacsin1: (TS28, RNA in situ) PMID:16602821
- Zfyve19: (TS28, RNA in situ) PMID:16602821
- Mag: (TS28, knock-in reporter) PMID:24194600; (TS28, RNA in situ) PMID:16602821
- Zbtb20 (zinc finger and BTB domain containing 20): (TS28, RNA in situ) PMID:16602821
- Cdkn1b: (TS28, RNA in situ) PMID:16602821
- Nup62: (TS28, knock-in reporter) PMID:24194600
- Sim1: (TS28, RNA in situ) PMID:16602821
- Cbx4: (TS28, knock-in reporter) PMID:24194600
- Drosha: (TS28, RNA in situ) PMID:16602821
- Atg7: (TS28, RNA in situ) PMID:16602821
- Stau2: (TS28, RNA in situ) PMID:16602821
- Ackr1: (TS28, RNA in situ) PMID:16602821
- Bmx: (TS28, RNA in situ) PMID:16602821
- Ccr6: (TS28, RNA in situ) PMID:16602821
- Rnf112: (TS28, knock-in reporter) PMID:24194600
- Kcnj9: (TS28, RNA in situ) PMID:16602821; (TS28, knock-in reporter) PMID:24194600
- Npc1: (TS28, RNA in situ) PMID:10936208
- Zbtb5: (TS28, knock-in reporter) PMID:24194600
- Icam2: (TS28, RNA in situ) PMID:16602821
- Crh: (TS28, RNA in situ) PMID:16602821
- Ak4: (TS28, RNA in situ) PMID:16602821
- Rundc1: (TS28, RNA in situ) PMID:16602821
- Grid1: (TS28, RNA in situ) PMID:16602821
- Pip4k2a: (TS28, RNA in situ) PMID:15018809
- Gabra3: (TS28, RT-PCR); (TS28, knock-in reporter)
- Nr6a1: (TS28, knock-in reporter) PMID:24194600
- Pard6a: (TS28, knock-in reporter) PMID:24194600
- Htr2a (5-hydroxytryptamine (serotonin) receptor 2A): (TS28, RNA in situ) PMID:16602821
- Clybl (citrate lyase beta like): (TS28, knock-in reporter) PMID:24194600
- Rasa1: (TS28, knock-in reporter) PMID:24194600
- Mast3: (TS28, knock-in reporter) PMID:24194600
- E2f6: (TS28, RT-PCR) PMID:14614146
- Eef1a2: (TS28, RNA in situ) PMID:16602821
- Snx3: (TS28, knock-in reporter) PMID:24194600
- Ubxn7: (TS28, knock-in reporter) PMID:24194600
- Rab24: (TS28, knock-in reporter) PMID:24194600
- C1ql2: (TS28, RT-PCR) PMID:20525073
- Slc6a4: (TS23, RNA in situ) PMID:21267068; (TS28, RNA in situ) PMID:16602821
- Sall3: (TS28, RNA in situ) PMID:8798152
- Tcf7l2: (TS28, RT-PCR) PMID:21856776
- Map1b: (TS28, RNA in situ) PMID:16602821
- Gnao1: (TS28, knock-in reporter) PMID:24194600
- Grik5: (TS28, knock-in reporter); (TS28, RT-PCR)
- Phf3: (TS28, RNA in situ) PMID:16602821
- Rps6ka1: (TS28, RNA in situ) PMID:16602821
- Cxcr5: (TS28, RNA in situ) PMID:16602821
- Flt3: (TS28, RNA in situ) PMID:16602821
- Fmn2: (TS28, RNA in situ) PMID:10781961
- Agpat1: (TS28, knock-in reporter) PMID:24194600
- Elmo1: (TS28, RNA in situ) PMID:16602821
- Pdxdc1: (TS28, RNA in situ) PMID:16602821
- Ptch2: (TS28, knock-in reporter); (TS28, knock-in reporter) PMID:24194600; 2 more
- Ap1ar: (TS28, knock-in reporter) PMID:24194600
- Nedd8: (TS28, RNA in situ) PMID:16602821
- Epha6: (TS28, RNA in situ) PMID:16602821
- Rbfox1: (TS28, northern) PMID:11471052; (TS28, immunohistochemistry) PMID:11471052; 2 more
- Gosr2: (TS28, knock-in reporter) PMID:24194600
- Usp38: (TS28, knock-in reporter) PMID:24194600
- Dmbt1: (TS28, RNA in situ) PMID:16602821
- Crim1: (TS28, RNA in situ) PMID:16602821
- Gsn: (TS28, RNA in situ) PMID:16602821
- Tmed3: (TS28, knock-in reporter) PMID:24194600
- Pvalb: (TS28, RNA in situ) PMID:16602821
- Nova2: (TS28, RNA in situ) PMID:16602821; (TS27, RNA in situ) PMID:9789075
- Trmt9b: (TS28, RNA in situ) PMID:16602821
- Rgma: (TS22, RNA in situ) PMID:15053976
- Avpr1b: (TS28, RNA in situ) PMID:16602821; (TS28, RT-PCR)
- Aspa: (TS28, RNA in situ) PMID:16602821
- Mars2 (methionine-tRNA synthetase 2 (mitochondrial)): (TS28, knock-in reporter) PMID:24194600
- Cux1: (TS28, RNA in situ) PMID:16602821
- Cntn4: (TS28, RNA in situ) PMID:16602821
- Tigar: (TS28, RT-PCR) PMID:24013501
- Glo1: (TS28, RNA in situ) PMID:16602821
- Sstr2: (TS28, RNA in situ) PMID:16602821
- Ebf2: (TS22, RNA in situ) PMID:12917357; (TS28, RNA in situ) PMID:16602821
- Alg10: (TS28, knock-in reporter) PMID:24194600
- Scrt2: (TS28, RNA in situ) PMID:16602821
- Bmp4: (TS28, RNA in situ) PMID:16602821
- Rnft2: (TS28, knock-in reporter) PMID:24194600
- Eif2b4: (TS28, RNA in situ) PMID:16602821
- Eif1ad: (TS28, knock-in reporter) PMID:24194600
- Cbln3: (TS28, knock-in reporter) PMID:24194600; (TS28, RNA in situ) PMID:16602821
- Ash2l: (TS28, knock-in reporter) PMID:24194600
- Pax6: (TS28, RNA in situ) PMID:16602821
- Pip4k2c: (TS28, knock-in reporter) PMID:24194600
- Gal: (TS28, RNA in situ) PMID:16602821; (TS28, knock-in reporter) PMID:24194600
- Gng7: (TS28, RNA in situ) PMID:16602821
- Zfp871: (TS28, knock-in reporter) PMID:24194600
- Krt18: (TS28, RNA in situ) PMID:16602821
- Ccr8: (TS28, RNA in situ) PMID:16602821
- C1qtnf3: (TS28, knock-in reporter) PMID:24194600
- Kitl: (TS28, RNA in situ) PMID:1811937
- Tubb4a: (TS28, knock-in reporter) PMID:24194600
- Lhx2: (TS28, RNA in situ) PMID:16602821
- Gdf1 (growth differentiation factor 1): (TS28, northern) PMID:2034669
- Faim2 (Fas apoptotic inhibitory molecule 2): (TS28, knock-in reporter); (TS28, RT-PCR)
- S1pr5: (TS28, RNA in situ) PMID:16602821
- Chrm3: (TS28, RNA in situ) PMID:16602821
- Nsfl1c: (TS28, RNA in situ) PMID:16602821
- Dcx: (TS22, RNA in situ) PMID:10399932; (TS28, northern) PMID:9837748; 3 more
- Setbp1: (TS28, RNA in situ) PMID:16602821
- Ahi1: (TS20, immunohistochemistry) PMID:18785627; (TS27, immunohistochemistry) PMID:18785627; 4 more
- Casp8 (caspase 8): (TS28, RNA in situ) PMID:16602821
- Map3k5: (TS28, RNA in situ) PMID:16602821
- Apba1: (TS26, western) PMID:19723784
- Elk4: (TS28, RNA in situ) PMID:16602821
- Camk4: (TS28, RNA in situ) PMID:16602821
- Dppa1: (TS28, knock-in reporter) PMID:24194600; (TS28, RNA in situ) PMID:16602821
- Mogs: (TS28, knock-in reporter) PMID:24194600
- Nrsn1: (TS28, knock-in reporter) PMID:24194600
- Pcsk5: (TS22, RNA in situ) PMID:16354705; (TS23, RNA in situ) PMID:16354705
- Bbox1: (TS28, knock-in reporter) PMID:24194600
- Ptms: (TS28, knock-in reporter) PMID:24194600
- Rheb: (TS28, RNA in situ) PMID:16602821
- B3galt1: (TS28, northern) PMID:12633872
- Dnajc30: (TS28, knock-in reporter) PMID:24194600
- Rnd3: (TS28, RNA in situ) PMID:16602821
- Csnk2a1: (TS28, RNA in situ) PMID:16602821
- Tbx3: (TS28, RNA in situ) PMID:16602821
- Cdh3: (TS28, RNA in situ) PMID:16602821
- Igfl3: (TS28, knock-in reporter) PMID:24194600
- Cnp: (TS28, knock-in reporter) PMID:24194600
- Lrig3: (TS28, RNA in situ) PMID:16602821
- Gpr176: (TS28, knock-in reporter) PMID:24194600
- Msx1 (msh homeobox 1): (TS28, RNA in situ) PMID:16602821
- Slc1a6: (TS28, RNA in situ) PMID:16602821
- Nudt5: (TS28, knock-in reporter) PMID:24194600
- Foxp2: (TS28, RNA in situ) PMID:16602821; (TS22, RNA in situ) PMID:21440680
- Pmaip1 (phorbol-12-myristate-13-acetate-induced protein 1): (TS28, RT-PCR) PMID:24013501
- Cdk6 (cyclin dependent kinase 6): (TS28, RNA in situ) PMID:16602821
- Cck (cholecystokinin): (TS28, RT-PCR); (TS25, RNA in situ) PMID:18462884; 1 more
- Nedd4l: (TS28, knock-in reporter) PMID:24194600; (TS28, RNA in situ) PMID:16602821
- Bcr: (TS28, RT-PCR) PMID:14614146
- Ccnd1: (TS28, RNA in situ) PMID:16602821
- Pdgfa (platelet derived growth factor, alpha): (TS23, immunohistochemistry) PMID:1324805; (TS26, RNA in situ) PMID:1986867
- Coq8b: (TS28, knock-in reporter) PMID:24194600
- Sdhc (succinate dehydrogenase complex, subunit C, integral membrane protein): (TS28, knock-in reporter) PMID:24194600
- Asb8: (TS28, knock-in reporter) PMID:24194600
- Sema4b: (TS28, RNA in situ) PMID:16602821
- Chrna3: (TS28, RNA in situ) PMID:16602821
- Rgs5: (TS28, RT-PCR); (TS28, knock-in reporter); 1 more
- Dnmt1 (DNA methyltransferase 1): (TS28, RNA in situ) PMID:16602821
- Ndufb11: (TS28, RNA in situ) PMID:16602821
- Omp: (TS28, RNA in situ) PMID:16602821
- Nr2f1: (TS28, knock-in reporter) PMID:24194600
- Hddc3: (TS28, RNA in situ) PMID:16602821
- Tnks2: (TS28, knock-in reporter) PMID:24194600
- Bmpr1b: (TS28, RNA in situ) PMID:16602821
- Nrbp2: (TS28, immunohistochemistry) PMID:18619852; (TS28, knock-in reporter) PMID:24194600
- Kif26b: (TS28, knock-in reporter) PMID:24194600
- Eif4ebp1: (TS28, RNA in situ) PMID:16602821
- Plxna1: (TS22, RNA in situ) PMID:21440680; (TS28, RNA in situ) PMID:16602821
- Bok: (TS28, RNA in situ) PMID:16602821
- Scpep1: (TS28, RNA in situ) PMID:16602821
- Vezt: (TS28, knock-in reporter) PMID:24194600
- Shh: (TS28, knock-in reporter) PMID:24194600; (TS28, RNA in situ) PMID:16602821
- Naip1: (TS28, RT-PCR)
- Ca12: (TS28, RNA in situ) PMID:16602821
- Acp1: (TS28, RNA in situ) PMID:16602821
- Mdk: (TS28, RNA in situ) PMID:16602821
- Ern2: (TS28, RNA in situ) PMID:16602821
- Acad11: (TS28, RNA in situ) PMID:16602821
- Abcb8: (TS28, RNA in situ) PMID:16602821
- Col18a1: (TS28, knock-in reporter) PMID:24194600
- Tbc1d24 (TBC1 domain family, member 24): (TS28, knock-in reporter) PMID:24194600
- Plxdc2: (TS23, knock-in reporter) PMID:17280871
- Bmpr1a (bone morphogenetic protein receptor, type 1A): (TS28, RNA in situ) PMID:16602821
- Auts2: (TS22, RNA in situ) PMID:19948250
- Slc38a12: (TS28, knock-in reporter) PMID:24194600
- Babam2: (TS28, RNA in situ) PMID:16602821
- Kif17: (TS28, RNA in situ) PMID:16602821
- Mmp16: (TS28, RT-PCR); (TS28, knock-in reporter) PMID:24194600; 1 more
- Chac1: (TS28, western) PMID:22445366
- Nisch: (TS28, knock-in reporter) PMID:24194600; (TS28, RNA in situ) PMID:16602821
- Cul5: (TS26, knock-in reporter) PMID:30269386; (TS22, knock-in reporter) PMID:30269386
- Pfkfb4: (TS28, RNA in situ) PMID:16602821
- Bmp1: (TS28, RNA in situ) PMID:16602821
- Psma6: (TS28, RNA in situ) PMID:16602821
- Enpp1: (TS28, RNA in situ) PMID:16602821
- Mef2c (myocyte enhancer factor 2C): (TS25, immunohistochemistry) PMID:9188042; (TS25, RNA in situ) PMID:9188042; 1 more
- Rab4a: (TS28, knock-in reporter) PMID:24194600
- Nbr1: (TS28, knock-in reporter) PMID:24194600; (TS28, RNA in situ) PMID:16602821
- Hapln1: (TS28, knock-in reporter) PMID:24194600
- Atp5f1b: (TS28, RNA in situ) PMID:16602821
- Celf2: (TS28, RNA in situ) PMID:16602821
- Ywhag: (TS28, RNA in situ) PMID:16602821
- Lrrtm3: (TS28, RNA in situ) PMID:12676565; (TS28, RT-PCR) PMID:26776509; 1 more
- Nomo1: (TS28, RNA in situ) PMID:16602821
- Lrrk2 (leucine-rich repeat kinase 2): (TS28, western) PMID:23675505; (TS27, RNA in situ) PMID:23675505; 1 more
- Zfp521: (TS28, RNA in situ) PMID:16602821
- Lmbr1l: (TS28, knock-in reporter); (TS28, RT-PCR)
- Spock3: (TS28, RNA in situ) PMID:16602821
- Bach1: (TS28, knock-in reporter) PMID:24194600
- BC005537: (TS28, RNA in situ) PMID:16602821
- Msi2: (TS28, RNA in situ) PMID:16602821; (TS28, northern) PMID:11588182
- Rab3ip: (TS28, knock-in reporter) PMID:24194600
- 2410002F23Rik: (TS28, RNA in situ) PMID:16602821
- Csnk1e (casein kinase 1, epsilon): (TS28, RNA in situ) PMID:16602821
- Taf6: (TS28, knock-in reporter) PMID:24194600
- Ppp1r16b: (TS28, RNA in situ) PMID:16602821
- Cdc42ep1: (TS28, RNA in situ) PMID:16602821
- Msmo1: (TS28, RNA in situ) PMID:16602821
- Cspg5: (TS28, RNA in situ) PMID:16602821
- Sod1: (TS28, RNA in situ) PMID:16602821
- Npr3: (TS28, RNA in situ) PMID:16602821
- Ice2: (TS27, RNase protection) PMID:11297529
- Flt4: (TS28, RNA in situ) PMID:16602821
- Mob2: (TS28, knock-in reporter) PMID:24194600
- Evl: (TS28, RNA in situ) PMID:16602821
- Hbb-bs: (TS28, RNA in situ) PMID:16602821
- Smu1: (TS28, RNA in situ) PMID:16602821
- Mettl2: (TS28, RNA in situ) PMID:16602821
- Tet3 (tet methylcytosine dioxygenase 3): (TS28, RT-PCR) PMID:20639862
- Ptger1: (TS28, RT-PCR)
- Cd33: (TS28, knock-in reporter) PMID:24194600
- Hnrnpdl: (TS28, RNA in situ) PMID:16602821
- Atoh1: (TS28, RNA in situ) PMID:16602821; (TS24, knock-in reporter) PMID:28729444; 1 more
- Spint1: (TS28, RT-PCR) PMID:20152175
- Pdyn: (TS28, RNA in situ) PMID:16602821
- Rbm34: (TS28, knock-in reporter) PMID:24194600
- Atrip: (TS28, knock-in reporter) PMID:24194600
- Aptx: (TS28, knock-in reporter) PMID:24194600
- Ppp6r2: (TS28, knock-in reporter) PMID:24194600; (TS28, RNA in situ) PMID:16602821
- Ajap1: (TS28, knock-in reporter) PMID:24194600
- Gabrq: (TS28, RT-PCR); (TS28, knock-in reporter)
- Abcg2: (TS28, knock-in reporter) PMID:24194600
- Atg5: (TS28, RNA in situ) PMID:16602821
- Tcaim: (TS28, knock-in reporter) PMID:24194600
- Grk5: (TS28, knock-in reporter); (TS28, RT-PCR)
- Rdx: (TS28, knock-in reporter) PMID:24194600
- Nrg4: (TS27, RT-PCR) PMID:29317193
- Cxcl12 (C-X-C motif chemokine ligand 12): (TS28, RNA in situ) PMID:16602821
- Gpr158: (TS28, RNA in situ) PMID:16602821; (TS28, RT-PCR) PMID:28851741
- Acsf2: (TS28, knock-in reporter) PMID:24194600
- Rian: (TS28, RNA in situ) PMID:16602821
- Lrrtm1: (TS28, RNA in situ) PMID:16602821
- Fem1b: (TS28, RNA in situ) PMID:16602821
- Tph1: (TS28, RNA in situ) PMID:16602821
- Btrc: (TS28, knock-in reporter) PMID:24194600
- Fbxo38: (TS28, RNA in situ) PMID:16602821
- Atg13: (TS28, knock-in reporter) PMID:24194600
- A330076H08Rik: (TS28, RNA in situ) PMID:16602821
- Tec: (TS28, RNA in situ) PMID:16602821
- Carf: (TS28, western) PMID:20519520; (TS28, knock-in reporter) PMID:24194600
- Eif2b3: (TS28, RNA in situ) PMID:16602821
- Tbc1d5: (TS28, RNA in situ) PMID:22623674
- Vegfb: (TS28, RNA in situ) PMID:16602821; (TS28, knock-in reporter) PMID:24194600
- Cacna1b (calcium channel, voltage-dependent, N type, alpha 1B subunit): (TS28, knock-in reporter) PMID:24194600
- Prkab2 (protein kinase, AMP-activated, beta 2 non-catalytic subunit): (TS28, knock-in reporter) PMID:24194600
- S1pr3: (TS28, RNA in situ) PMID:16602821
- Snca: (TS28, RNA in situ) PMID:16602821
- Pgk1: (TS26, RT-PCR) PMID:8156917; (TS28, RT-PCR) PMID:8156917
- Slc7a8 (solute carrier family 7 (cationic amino acid transporter, y+ system), member 8): (TS28, knock-in reporter); (TS28, RT-PCR)
- Ccl17: (TS28, RNA in situ) PMID:16602821
- Chd7: (TS28, RNA in situ) PMID:16602821
- Ccr5: (TS28, RNA in situ) PMID:16602821
- Ednra: (TS28, knock-in reporter) PMID:24194600
- Notch4: (TS28, RNA in situ) PMID:16602821
- Arhgap10: (TS28, RT-PCR) PMID:33482876; (TS27, RT-PCR) PMID:33482876; 1 more
- Usp3: (TS28, knock-in reporter) PMID:24194600
- Chrm5: (TS28, RNA in situ) PMID:16602821
- Arf1: (TS28, knock-in reporter) PMID:24194600
- Gna13: (TS28, RNA in situ) PMID:16602821; (TS28, knock-in reporter) PMID:24194600
- Camk1g: (TS28, RNA in situ) PMID:16602821
- Mrpl40: (TS28, RT-PCR) PMID:14614146
- 1700088E04Rik: (TS28, knock-in reporter) PMID:24194600
- Pank3: (TS28, knock-in reporter) PMID:24194600
- Ephb1: (TS28, RNA in situ) PMID:16602821
- Tmem14a: (TS28, knock-in reporter) PMID:24194600
- Foxo1: (TS28, knock-in reporter) PMID:24194600; (TS28, RNA in situ) PMID:16602821
- Sdc4: (TS28, knock-in reporter) PMID:24194600
- Kif21a (kinesin family member 21A): (TS28, knock-in reporter) PMID:24194600
- Otub1: (TS28, knock-in reporter) PMID:24194600
- Rab3c: (TS28, knock-in reporter) PMID:24194600
- Zbtb18: (TS28, RNA in situ) PMID:16602821
- Dgkq: (TS28, RNA in situ) PMID:16602821
- Tmem109: (TS28, RNA in situ) PMID:16602821
- Dnajb12: (TS28, knock-in reporter) PMID:24194600
- Pigq: (TS28, knock-in reporter) PMID:24194600
- Ckap4: (TS28, knock-in reporter) PMID:24194600
- Hdac5: (TS28, RNA in situ) PMID:16602821
- Rcc2: (TS28, knock-in reporter) PMID:24194600
- Acvr1b: (TS28, RNA in situ) PMID:16602821
- Inka2: (TS28, northern) PMID:26292052
- Gabrr3: (TS28, RNA in situ) PMID:16602821
- Aco1: (TS22, RNA in situ) PMID:17626619
- Dnajc18: (TS28, knock-in reporter) PMID:24194600
- Pdpn: (TS28, RNA in situ) PMID:16602821
- Foxn1: (TS28, RNA in situ) PMID:16602821
- Cox7c: (TS28, knock-in reporter) PMID:24194600
- Fubp1: (TS28, RNA in situ) PMID:16602821
- Tpcn2: (TS28, RT-PCR) PMID:19557428; (TS28, knock-in reporter) PMID:24194600
- Zfp536: (TS28, knock-in reporter) PMID:24194600
- Ntrk1: (TS28, RNA in situ) PMID:16602821; (TS28, knock-in reporter) PMID:24194600
- Efna5: (TS28, RNA in situ) PMID:16602821
- Dnttip1: (TS28, knock-in reporter) PMID:24194600
- Hspa12b: (TS28, RNA in situ) PMID:16602821
- Mpc1: (TS28, RNA in situ) PMID:16602821
- C130057M05Rik: (TS28, RNA in situ) PMID:16602821
- Sort1: (TS28, knock-in reporter) PMID:24194600; (TS28, RNA in situ) PMID:16602821
- Hsp90ab1: (TS28, RNA in situ) PMID:16602821
- Zbtb43: (TS28, knock-in reporter) PMID:24194600
- Col9a2: (TS28, RNA in situ) PMID:16602821; (TS28, knock-in reporter) PMID:24194600
- Pemt (phosphatidylethanolamine N-methyltransferase): (TS28, RNA in situ) PMID:16602821
- Als2: (TS28, immunohistochemistry) PMID:18558633; (TS28, RNA in situ) PMID:16602821; 3 more
- Ecel1: (TS28, RNA in situ) PMID:16602821
- Cplx2: (TS26, western) PMID:19723784
- Slc72a1: (TS28, northern) PMID:9299464
- Trappc2b: (TS28, knock-in reporter) PMID:24194600
- Foxp4: (TS28, RNA in situ) PMID:16602821
- Zfp609: (TS28, knock-in reporter) PMID:24194600
- Katnb1: (TS28, knock-in reporter) PMID:24194600
- Sirt6: (TS28, RNA in situ) PMID:16602821
- Btg1: (TS28, RNA in situ) PMID:16602821
- Tceanc2: (TS28, RNA in situ) PMID:16602821
- F2r: (TS28, RNA in situ) PMID:16602821
- Usp22: (TS28, knock-in reporter) PMID:24194600
- Slc40a1: (TS28, knock-in reporter)
- Slc61a1 (solute carrier family 61 member 1): (TS28, RT-PCR) PMID:27272503
- Mthfd2: (TS28, knock-in reporter) PMID:24194600
- Tmem9 (transmembrane protein 9): (TS28, RNA in situ) PMID:16602821
- Fmc1: (TS28, knock-in reporter) PMID:24194600
- Stxbp1 (syntaxin binding protein 1): (TS28, knock-in reporter) PMID:24194600
- Ptn: (TS28, RNA in situ) PMID:16602821
- Hgf: (TS28, RNA in situ) PMID:16602821
- Fbln5: (TS28, RNA in situ) PMID:16602821
- Tor1aip1: (TS28, knock-in reporter) PMID:24194600
- Ppp1r26: (TS28, knock-in reporter) PMID:24194600
- Ube2b: (TS28, knock-in reporter) PMID:24194600
- Baz1b: (TS28, RNA in situ) PMID:16602821
- Arl15: (TS28, knock-in reporter) PMID:24194600
- Fdxacb1: (TS28, knock-in reporter) PMID:24194600
- Jag2 (jagged 2): (TS28, RNA in situ) PMID:16602821; (TS28, knock-in reporter) PMID:24194600
- Pkp4 (plakophilin 4): (TS28, knock-in reporter) PMID:24194600
- Gphn: (TS28, RNA in situ) PMID:16602821; (TS26, western) PMID:18854036; 1 more
- Trdmt1: (TS28, knock-in reporter) PMID:24194600
- Syn2: (TS26, immunohistochemistry) PMID:18854036; (TS28, RNA in situ) PMID:16602821
- Shisa7: (TS28, RNA in situ) PMID:26623514
- Tox4: (TS28, knock-in reporter) PMID:24194600
- Fyco1: (TS28, RNA in situ) PMID:16602821
- Igfbp2: (TS28, RNA in situ) PMID:16602821
- Hspa12a: (TS28, RNA in situ) PMID:16602821
- Gfod2: (TS28, knock-in reporter) PMID:24194600
- Nudt9 (nudix hydrolase 9): (TS28, RNA in situ) PMID:16602821
- Cx3cl1 (C-X3-C motif chemokine ligand 1): (TS28, RNA in situ) PMID:16602821; (TS28, RT-PCR) PMID:15748167
- Otud6b: (TS28, knock-in reporter) PMID:28343629; (TS28, knock-in reporter) PMID:24194600
- Gpr6: (TS28, RNA in situ) PMID:16602821; (TS28, knock-in reporter)
- Umad1 (UMAP1-MVP12 associated (UMA) domain containing 1): (TS28, RNA in situ) PMID:16602821
- Btbd3: (TS28, knock-in reporter) PMID:24194600
- Nipal3 (NIPA-like domain containing 3): (TS28, northern) PMID:19738379
- Esrrg (estrogen-related receptor gamma): (TS28, knock-in reporter); (TS28, RT-PCR)
- Kif3a: (TS28, western) PMID:9115736
- Ensa: (TS28, RNA in situ) PMID:16602821
- Bhlhe22: (TS28, RNA in situ) PMID:16602821
- Gpr183: (TS28, RNA in situ) PMID:16602821; (TS28, knock-in reporter) PMID:24194600
- Apc: (TS28, RNA in situ) PMID:16602821
- Clstn1: (TS28, RNA in situ) PMID:16602821
- Eif3a: (TS28, RNA in situ) PMID:16602821
- Smurf1: (TS28, knock-in reporter) PMID:24194600
- Atp6v0c: (TS28, RNA in situ) PMID:16602821
- Tnpo2: (TS28, knock-in reporter) PMID:24194600
- Ccl2: (TS28, RNA in situ) PMID:16602821
- Casp6: (TS28, RNA in situ) PMID:16602821
- Plp1: (TS25, RNA in situ) PMID:7869079; (TS28, RNA in situ) PMID:16602821
- Rufy3: (TS28, RNA in situ) PMID:16602821
- Agtr2: (TS28, RNA in situ) PMID:16602821
- Akap12 (A kinase anchor protein 12): (TS28, RNA in situ) PMID:16602821
- Trpv6: (TS28, RNA in situ) PMID:16602821
- Nfs1 (nitrogen fixation gene 1 (S. cerevisiae)): (TS28, RNA in situ) PMID:16602821
- Erdr1x: (TS28, RNA in situ) PMID:16602821
- Bdnf: (TS28, RNA in situ) PMID:16602821; (TS28, RT-PCR) PMID:28851741
- Ankfy1: (TS28, northern) PMID:10092534; (TS28, western) PMID:28588446; 1 more
- Cyp19a1: (TS28, RNA in situ) PMID:16602821
- Ifi44: (TS28, RNA in situ) PMID:16602821
- Naa15: (TS27, RNase protection) PMID:11297529
- Mecp2: (TS28, immunohistochemistry) PMID:18701457; (TS28, RNA in situ) PMID:16602821
- Erbb4 (erb-b2 receptor tyrosine kinase 4): (TS27, RT-PCR) PMID:29317193
- Vcam1: (TS28, RNA in situ) PMID:16602821
- Dlx1: (TS28, RNA in situ) PMID:16602821
- Rin3: (TS28, knock-in reporter) PMID:24194600
- Nedd4: (TS28, knock-in reporter) PMID:24194600
- Galnt1 (polypeptide N-acetylgalactosaminyltransferase 1): (TS28, RNA in situ) PMID:16602821
- Mfsd2a: (TS28, knock-in reporter) PMID:24194600
- Actc1: (TS28, RNA in situ) PMID:16602821
- Lrpap1: (TS28, RNA in situ) PMID:16602821
- Ipp: (TS28, knock-in reporter) PMID:24194600
- Cr1l: (TS28, knock-in reporter) PMID:24194600
- Fmo3: (TS28, RNA in situ) PMID:16602821
- Adgre5: (TS28, RT-PCR); (TS28, knock-in reporter)
- C130023C23Rik: (TS28, RNA in situ) PMID:16602821
- Lmo4: (TS22, RNA in situ) PMID:10512198
- Fabp4: (TS28, RNA in situ) PMID:16602821
- Caprin1: (TS28, RNA in situ) PMID:16602821
- Pcdh9: (TS28, knock-in reporter) PMID:24194600
- Pde1c: (TS28, RNA in situ) PMID:16602821
- Eml2: (TS28, knock-in reporter) PMID:24194600
- Ascl1: (TS28, RNA in situ) PMID:16602821; (TS28, RNA in situ) PMID:8217843
- Sema6a (sema domain, transmembrane domain (TM), and cytoplasmic domain, (semaphorin) 6A): (TS23, RNA in situ) PMID:9204478
- Vps13a: (TS28, RNA in situ) PMID:16602821
- Arhgef10: (TS28, knock-in reporter) PMID:24194600
- Nf1: (TS28, RT-PCR) PMID:28934393
- Ephb2: (TS28, RNA in situ) PMID:16602821
- Tlr2: (TS28, RT-PCR); (TS28, RNA in situ) PMID:16602821
- Cxcr6: (TS28, RNA in situ) PMID:16602821
- Bmi1: (TS28, RNA in situ) PMID:16602821
- Foxj2: (TS28, RNA in situ) PMID:16602821
- Myt1l (myelin transcription factor 1-like): (TS28, RNA in situ) PMID:16602821
- Nefh: (TS28, knock-in reporter) PMID:24194600
- Cep126: (TS28, knock-in reporter) PMID:24194600
- Psmb1: (TS28, RNA in situ) PMID:16602821
- Try4: (TS28, knock-in reporter) PMID:24194600
- Ntrk2: (TS28, RNA in situ) PMID:16602821
- Sparcl1: (TS28, RNA in situ) PMID:16602821
- Sst (somatostatin): (TS23, immunohistochemistry) PMID:10803593; (TS22, immunohistochemistry) PMID:10803593
- Fzd3 (frizzled class receptor 3): (TS25, RNA in situ) PMID:16487141
- Bmyc: (TS28, RNA in situ) PMID:16602821
- Nectin3: (TS28, RNA in situ) PMID:16602821
- Pygb: (TS28, RNA in situ) PMID:16602821
- Tmod2: (TS28, knock-in reporter) PMID:24194600
- Rtn4r: (TS28, RT-PCR) PMID:14614146; (TS28, RNA in situ) PMID:14664809; 1 more
- Elavl4: (TS28, western) PMID:20584986; (TS28, RNA in situ) PMID:16602821
- Kcnj10: (TS28, knock-in reporter) PMID:24194600
- Hsf4: (TS28, knock-in reporter) PMID:24194600
- Cacng3: (TS28, knock-in reporter); (TS28, RT-PCR); 1 more
- Usp27x: (TS28, RNA in situ) PMID:16602821
- Ovol1: (TS28, knock-in reporter) PMID:24194600
- Uso1: (TS28, RNA in situ) PMID:16602821
- Polr1a: (TS28, knock-in reporter) PMID:24194600
- Htr1f: (TS28, RT-PCR); (TS28, RNA in situ) PMID:16602821; 2 more
- Grm8 (glutamate receptor, metabotropic 8): (TS28, RNA in situ) PMID:16602821
- Lhx5: (TS28, RNA in situ) PMID:16602821
- Tsc1: (TS28, RNA in situ) PMID:16602821
- Tet2: (TS28, RT-PCR) PMID:20639862
- Dock3: (TS28, RNA in situ) PMID:16602821
- Nefm: (TS26, immunohistochemistry) PMID:18854036
- Glra1: (TS26, western) PMID:18854036; (TS26, western) PMID:19723784
- Ednrb: (TS28, RNA in situ) PMID:16602821
- Gdnf: (TS28, RNA in situ) PMID:16602821
- Dmap1: (TS28, knock-in reporter) PMID:24194600
- Nudt21: (TS28, RNA in situ) PMID:16602821
- Abcb7: (TS28, RNA in situ) PMID:16602821
- Adcy3: (TS28, RT-PCR)
- Epha7: (TS22, immunohistochemistry) PMID:10640695; (TS28, RNA in situ) PMID:16602821; 1 more
- Bbs2: (TS28, RNA in situ) PMID:16602821
- Akt1: (TS28, RNA in situ) PMID:16602821
- Frrs1l: (TS28, knock-in reporter) PMID:24194600
- Noct: (TS28, RNA in situ) PMID:16602821
- Psen2: (TS28, RNA in situ) PMID:16602821
- Atf2: (TS28, knock-in reporter) PMID:24194600
- Ulk1: (TS28, RNA in situ) PMID:16602821
- C1qtnf2: (TS28, knock-in reporter) PMID:24194600

Further genes annotated to more specific terms (201):
4933409K07Rik, Aass, Abca2, Acly, Adcy8, Ankfn1, Arhgef2, Atp2b2, Atp8a2, Atp9b, Avil, Barhl2, Bcat1, Bsg, Cacng2, Cadps2, Calb1, Calca, Calm2, Calm3, Camk1d, Cckar, Cdh13, Cdh2, Cdnf,
Chd2, Cited1, Clip3, Cntn5, Cntn6, Cpa6, Crhbp, Crhr1, Cycs, Cygb, Cyp11a1, Cyp17a1, Ddx3x, Dip2a, Dmrta2, Dmrtb1, Dpp9, Dstn, Eepd1, Elfn1, Epha5, Fev, Fgf13, Fjx1, Foxb1,
Foxd4, Gad2, Galnt17, Gata2, Gch1, Gchfr, Gfra4, Gjc2, Gjc3, Gjd2, Gpc3, Gpr139, Gpr142, Gpr155, Gpr26, Gpr50, Gprin1, H13, H2-D, H2-K1, H2-M3, Hapln4, Hip1r, Hspe1, Id2,
Id4, Ina, Irx2, Isl2, Jph3, Kcna1, Kcnh2, Kcnh6, Kcnh7, Kcnip1, Kcnip2, Kdm6b, Kirrel3, Kit, Klc3, Lhx4, Lifr, Lin7c, Lmx1b, Lnx1, Lrrc14, Lrrk1, Lsamp, Lypd1, Map2k4,
Mapk4, Mgll, Mir218-1, Mir218-2, Mirlet7d, Mpl, Ms4a3, Myf5, Myoc, Ndn, Nek6, Neo1, Neto1, Nkx1-2, Nkx6-1, Npas1, Nr3c2, Nrg3, Ntng1, Nxph4, Olig2, Omg, Opalin, Ostf1, Oxtr,
Pcdh10, Pcdha, Pcdhb, Pcdhb16, Pcdhg, Pcdhga12, Phox2a, Phox2b, Pip4k2b, Pip5k1a, Pirt, Pnck, Podxl, Postn, Pou4f2, Ppp1r1c, Prkaa1, Prkaca, Prkacb, Prkag1, Prkag2, Prkar1a, Prkar2a, Prmt8, Prph,
Ptp4a1, Ptprd, Rcan1, Reep3, Reg3b, Ret, Rln3, Rmst, Rnf220, Robo3, Rtn4, Rxfp3, S100b, Scg5, Scrib, Sebox, Sema4c, Set, Slc18a2, Slc18a3, Slc22a3, Slc6a2, Smarcd3, St8sia4, Tacr1,
Tacr3, Tbr1, Tbx20, Tmcc1, Tmeff1, Tmem26, Trerf1, Trh, Trmt1l, Tspan5, Txnl1, Unc5a, Unc5b, Unc5d, Uqcrq, Usp25, Usp8, Utrn, Wdpcp, Wif1, Xrcc5, Xrcc6, Zbtb16, Zc4h2, Zeb2,
Zfhx2

Identifier: EMAPA:32678
Parent terms: part of brain
Child terms with annotated genes: brainstem nucleus (408); brainstem reticular formation (35); brainstem white matter (13)
